# CD8+ T cell, Lung

Organism: Homo sapiens
Source: CellMarker 2.0
Tissue: Lung
Condition: normal

Marker genes (31):
- MGP (matrix Gla protein): review (PMID 35273597)
- MAL (mal, T cell differentiation protein (MAL blood group)): review (PMID 35273597)
- AGMAT (agmatinase (putative)): review (PMID 35273597)
- CD8B (CD8 subunit beta): experiment (PMID 34127431)
- FASLG (Fas ligand): experiment (PMID 32398875)
- BEX5 (brain expressed X-linked 5): review (PMID 35273597)
- HEMGN (hemogen): review (PMID 35273597)
- EPHX2 (epoxide hydrolase 2): review (PMID 35273597)
- GZMK (granzyme K): experiment (PMID 32398875)
- ITGAE (integrin subunit alpha E): reported as CD103; experiment (PMID 16920912)
- CXCR6 (C-X-C motif chemokine receptor 6): experiment (PMID 32398875)
- ITGA1 (integrin subunit alpha 1): experiment (PMID 32398875)
- TCEA3 (transcription elongation factor A3): review (PMID 35273597)
- AQP3 (aquaporin 3 (Gill blood group)): review (PMID 35273597)
- CD69 (CD69 molecule): review (PMID 35273597)
- AMIGO1 (adhesion molecule with Ig like domain 1): review (PMID 35273597)
- CD4 (CD4 molecule): experiment (PMID 31892341)
- LRRN3 (leucine rich repeat neuronal 3): review (PMID 35273597)
- PPP1R13B (protein phosphatase 1 regulatory subunit 13B): review (PMID 35273597)
- CD3E (CD3 epsilon subunit of T-cell receptor complex): experiment (PMID 31892341)
- GPRASP1 (G protein-coupled receptor associated sorting protein 1): review (PMID 35273597)
- CD8A (CD8 subunit alpha): experiment (PMID 31892341, 34127431)
- JAML (junction adhesion molecule like): experiment (PMID 32398875)
- ATP8B2 (ATPase phospholipid transporting 8B2): review (PMID 35273597)
- ZNF540 (zinc finger protein 540): review (PMID 35273597)
- SMAGP (small cell adhesion glycoprotein): review (PMID 35273597)
- DVL3 (dishevelled segment polarity protein 3): review (PMID 35273597)
- STRN4 (striatin 4): review (PMID 35273597)
- IL7R (interleukin 7 receptor): review (PMID 35273597)
- NR3C2 (nuclear receptor subfamily 3 group C member 2): review (PMID 35273597)
- GZMA (granzyme A): experiment (PMID 32398875)

Cell Ontology: CL:0000625
Papers: CD103 is a marker for alloantigen-induced regulatory CD8+ T cells. Journal of immunology (Baltimore, Md. : 1950) 2006 (PMID 16920912) | scRNA-seq assessment of the human lung, spleen, and esophagus tissue stability after cold preservation. Genome biology 2020 (PMID 31892341) | Single-cell landscape of bronchoalveolar immune cells in patients with COVID-19. Nature medicine 2020 (PMID 32398875) | AI-guided discovery of the invariant host response to viral pandemics. EBioMedicine 2021 (PMID 34127431) | CD8 + T Cell-Associated Gene Signature Correlates With Prognosis Risk and Immunotherapy Response in Patients With Lung Adenocarcinoma. Frontiers in immunology 2022 (PMID 35273597)
